RARA (retinoic acid receptor alpha)
Homo sapiens, ChEA3 tissue library, lung

Content: genes co-expressed with the factor in samples of this tissue

Co-expressed genes (300):
SPI1 IQSEC1 APOBR ADAMTSL4 ARRB2 MAN2B1 SLC15A3 RAPGEF1 HK3 GAA TREM1 PNPLA6 IL4R OSCAR NCF2 CSF2RB CXCL16 THEMIS2 SLC11A1 ALOX5 WAS CSRNP1 ZMYND15 NFAM1 ITGAX
TNFSF12 FMNL1 ITGAM THBD HCK RPS6KA1 LAPTM5 SIDT2 C1QC ARAP1 CYTH1 CTSS BHLHE40 FCGRT SLC49A3 GRK2 MARCO STAT5A SLC43A2 SLCO2B1 OTUD1 CD300LF SIRPA PDE4A MYO1F
ZFP36 FGR TLR8 ARHGAP27 GMIP C1QA BCL6 KDM6B ADA2 C5AR1 RIN3 SOCS3 PIK3R5 RALGDS CEBPB ACE TOM1 PARP10 MGAT1 GRN FOSL2 BCL3 JUNB OLR1 MYADM
GLIPR2 CCDC88B CBX7 CTSD ADGRE5 PLEKHO2 CLEC7A TMC6 RNASET2 CD4 ARL8A GGA2 FCGR3A PLCB2 AP5B1 LILRB3 SIRPB1 ACP5 TYMP ADCY7 ANXA11 ALDH2 MAFB LTA4H SMAD7
TCIRG1 MRC1 RNF149 EMILIN2 DPEP2 NOP53 PER1 TMEM127 EHBP1L1 SIGLEC1 AOC3 HPCAL1 CTSZ PLXND1 DYSF FBP1 SIPA1 PARVG RNPEPL1 PARP12 RNF19B KCNAB2 OGFR ARHGEF10L DHX58
PRKCD STK40 MGAT3 SAMHD1 SUSD6 GPD1 PIM3 MYD88 IL17RA GRB2 GNAI2 PREX1 ENG SLFN11 ADAP1 PLEKHM2 DOK3 PPP1R15A FGD5 TLR4 CSF1R CDK9 GLUL SLC66A2 ABCG1
MS4A7 MCEMP1 AQP9 BTG2 HLA-DRA CCR1 NCF4 PTPRE ARHGEF1 TNFRSF14 SECTM1 SPOCK2 LPL IRF8 CYBB SKI UNC93B1 N4BP1 TXNDC11 PLK3 RASSF2 FLOT2 RGCC MSR1 PML
EML3 CD68 DENND5A PFKFB3 TMEM273 CD74 ADAM8 STAT6 ACSL1 PTK2B IL6R ARRDC2 EGR2 RMDN3 PHF1 EHD4 MMP19 DUSP1 PRAM1 ELL SERPING1 MAP3K3 ETS2 ATP6V1B2 ADPRH
IRF7 SUN2 RIPOR1 IQSEC3 CD83 DOCK2 DUSP8 PELI1 LCP2 HLA-DPA1 RNF130 TAMALIN ITM2B PPP1R15B GRINA TRABD NFKBID UNC13D AKAP17A NLRC4 MCOLN1 NCKAP1L CNDP2 CAPG ARHGAP30
MKNK2 NBEAL2 LAIR1 TMCC3 GTPBP1 FPR3 CSNK1D IL3RA BCL2A1 PLBD1 SCARF1 ITGB2 STAT5B EFHD2 TYROBP PILRA NOD2 ARAP3 NR4A3 CYBA NFKBIZ CSF3R C1QB RAB20 CYP27A1
LILRB2 FKBP15 COL8A2 ARID5A MS4A14 NRROS HLA-DPB1 STX4 CST3 SERPINA1 ARHGAP31 C3AR1 MNDA HLA-DMB FPR1 PSAP CLDN23 CSGALNACT2 FOXO4 ZCCHC2 IRF5 MAP3K8 MCL1 NUCB1 HLA-C
JOSD1 ALDH1A2 LYN EHD1 CAMKK2 ZDHHC18 SLC27A3 C1orf162 TLNRD1 CD86 FPR2 MXD1 GAB2 MOB3B LRRFIP1 PRKD2 PTPN6 VASH1 TICAM1 ATG2A KLF2 LGALS9 RENBP OSBPL11 VEGFA
